# KLF2 (KLF transcription factor 2)

Organism: Homo sapiens
Source: ChEA3 tissue library, ovary
Content: genes co-expressed with the factor in samples of this tissue

Co-expressed genes (300):
TNFRSF1A D2HGDH PKD1P5 TBC1D10C ABTB1 INF2 NOTCH1 NOD2 ADORA2A GET4 PPP1R12C SH3TC1 ADAM8 MYO9B MICALL2 SLC9A1 TMC8 SCNN1D ARHGAP45 PLXNA1 GRK2 SIPA1 TBC1D22A SLC2A6 CORO7
RAC2 PREX1 DTX2P1 CH507-9B2.5 GPR68 CSK MLXIP RIPOR3 CSF2RB ACAP3 TNFRSF4 MYO1G PIK3CD TYMP CORO1A STAB1 NBEAL2 PCNX3 EHD1 RASGRP2 SBF1 ARHGEF1 ZDHHC8 SCARF1 JAK3
SH2D3C ANKRD13D CYTH4 PIGQ REXO1 GMIP NLRC5 S1PR4 RALGDS PNPLA6 JAG2 RHBDF1 KMT2B TMC5 MED16 KLHL26 OSM ZNF75A TMEM201 SNX8 TMEM175 DCAF15 FBLN2 ITGB2 UNC13D
ARHGAP4 RNH1 CHFR PGS1 ATN1 CTDP1 DNAJC5 NCF1C ATP2A3 GAK LIMD2 ARFRP1 LRP3 FGR OVOL3 MC1R SETD1B DGKQ RPS6KA4 LFNG ZNF710 HDAC10 FZR1 ADCY7 ZAP70
AGAP2 GPR132 TNFRSF25 TOM1 PHOSPHO1 NCOR2 SBNO2 FOXK1 PACS2 TRMT61A IL9RP3 RTEL1-TNFRSF6B SNED1 AKNA GMPPB TYK2 PRKD2 CYBC1 NXNL1 OSBPL7 HBA1 MAP1S DENND4B AMDHD2 TNFRSF14
FMNL1 SLC43A2 VPS51 MMP23B CICP14 MIB2 ADGRL1 OBSCN ZNF213 POU2F2 WFS1 PLCH2 ARHGAP9 LMTK1 HDAC5 MEF2D TMEM86B PRSS22 GJC2 ITGAX RGS12 FCGR2A HIVEP3 NLRP1 CBFA2T3
JMJD7-PLA2G4B DGKA MYO15B TTYH3 SLC22A20P BRD4 PTK2B FAM20C CD37 KDM4B TAOK2 ARFGAP1 TNK2 MICAL1 AHDC1 TAGAP PITPNM1 ANAPC2 DENND3 ARVCF COPE RP11-934B9.3 MN1 TNFRSF6B NPEPL1
ZNF513 MRNIP ULK1 WDTC1 IL4I1 SASH3 STX11 KLC1 CCDC88B GLI4 CCL21 PRMT2IP MAU2 TEDC1 RARA SKI AP2A2 ADRA2A CD7 RP11-106M3.2 AVPR2 RFX1 ITGAL RABEP2 AC127070.1
SLC17A9 TEPSIN EFEMP2 LCP2 CARMIL2 NRROS ZDHHC18 MYO1F TCIRG1 PLEKHG5 NR2F2 AC141586.5 NCDN SCAMP4 GIGYF1 WDFY4 SDHAP2 PIEZO1 IL17REL CCDC85C RASAL3 MIDN PGAP6 TMEM259 PLEKHO2
MOB2 NCF4 VPS18 AC004985.12 RNF166 IRF8 DGKZ TECPR1 MGAT3 LMF2 WDR24 PHRF1 HK3 VEGFB ALDH16A1 ZSWIM4 NLRC3 VPS9D1 HHIPL1 DVL1 TRIM41 IDUA TRPM2 RNF44 RASSF1
PDCD1 ADGRG5 PLCB2 ELL CCDC88C BCL11B RELB MOB3A SELENOO STIMATE ARHGAP30 CC2D1A DACT3 HCFC1 LHPP RNPEPL1 ERICH1 OPRL1 BANP MEGF6 TELO2 INTS1 CD93 ZBTB45 RP11-34E5.4
CD79B PTPN23 RENBP TLR9 PLEC ABI3 RELT LLGL1 VAV1 GTPBP1 FBXL6 DYSF PRF1 TOR4A TOP3B MTG1 PARP10 MNT ENGASE RAD9A DBNL CIAO3 SPEG NOSIP SPOPL
